Nup98 (nucleoporin 98)
Mus musculus, ChIP-Atlas target genes

Method: ChIP-seq peaks within 1 kb of the transcription start site, averaged over public experiments; at most 1,000 genes are listed

Genes ranked by mean peak score (828):
Tmem123 Gm2a Uba3 Abtb1 Pkd1 Dynlt1b Rps11 Fzr1 Man1b1 Hjurp A730008H23Rik Abcb9 Atox1 Trappc2l Tnfaip8 Galns Esrra Rab14 Yars1 S100pbp Dynlt2a2 Dynlt2a3 Ermardl2 Slc37a4 Med26
Ndel1 Chmp7 Tcte3 Zcwpw1 Mepce Lonp1 Catsperd Adpgk Sec23a Ripk2 Tmub2 Nup107 Cyth1 Acsl1 Vkorc1l1 Add3 Blvrb Abhd17a Pop7 Dynlt1f Dynlt1c Iffo2 Usp8 Serac1 Gtf2h5
Abhd11 Abcf3 Mrpl17 Tpst2 Txn2 Tcf19 Marf1 Cchcr1 Dynlt1a Nup133 Inpp5f E4f1 Tspan17 Ergic3 6430550D23Rik Amz2 Bard1 Wdfy2 Tpmt Kdm1b Med6 Smndc1 Spsb1 H4c1 H3c1
Uvssa Mad2l1 Xrcc6 Desi1 Zbtb37 Avpi1 Sde2 Eef2kmt Garem1 Oard1 Nfya Chmp5 Bag1 Tvp23b Raly Eprs1 Eif4ebp2 Bcl10 Smarcd2 Skap2 Urb1 Avl9 Ermardl1 Hsdl2 Usp36
Mthfr Clcn6 Wdr19 Usp37 Tgoln2 Tgoln1 Rapgef6 Cnot9 Rras Phlpp1 Opn3 Fam98a Ermard Brat1 Dennd4c Eif2s1 Atp6v1d Crocc Btg1 Ddx24 Gcc1 Dnpep Bcap31 Abcd1 Mtrf1l
Ilrun Eloa Zfp78 Pcgf3 Strada Cnot10 Chst12 Pnkd Cenpc1 Aamp Pdcl3 Nop2 Sgta Sugct Mplkip Rad21 Ddit3 Yif1b Gins2 Ifngr1 Fam219a Dnai1 Wdr77 Usp38 Cfap20
Atp5pb Rxylt1 Cdc42se2 Septin2 Hdlbp Rhpn2 Mtpn Utp15 Rab18 Ankra2 Rps19 Gpbp1 Ahcyl1 Msl2 Usp20 Ndufa10 BC005624 Tmem43 Chchd4 Zdhhc12 Rpl27a Hsbp1 Ergic2 Dhx37 Cep85
Kri1 Cmtr2 Setd3 Copg1 Ccnk Mesd Cpt2 Ranbp3 Atp7b Alg11 Nectin2 Heatr1 Rab5a Pgam1 Ncapg2 Dedd2 Amn1 Psmb2 Ntmt1 Mknk2 Stx6 Setmar Senp2 Nphp3 Mbd4
Ift122 Cap1 Acss2 Klf11 Npm1 Nop58 Birc6 Relb Fem1c Slc25a39 Urm1 Npc2 Isca2 Hibch Fnbp4 Abcf2 Tyw1 Sbds Unc50 Scamp3 Ralgapb Gtf2i Coa5 Gatd3a B4galt1
Zfp438 Slc22a5 Rbis Pigf Gpatch2l Cript Hgs Arl16 Psma2 Mrpl32 Hnrnpf Ddx10 Smap2 Pik3ca Ilf3 BC003965 Ano10 Nolc1 Plrg1 Ap3d1 Rfxank Oser1 Ncapg Mef2bl Borcs8
Vcpip1 Dhdds Cks2 P3h1 Dact3 AU022252 Tssc4 Trappc9 Anxa5 1810062G17Rik Tspan14 Tnfaip1 Nelfcd Ift20 Creb3l2 Tuft1 Tln1 Thap12 Eps15l1 Creb3 Trappc1 Cntrob Rnf31 Psme2 Med20
Gm20517 Bysl A130010J15Rik Klhl36 Prr12 Nfxl1 Nabp1 Hmgcs1 Slc29a3 Myo10 Mob3a Izumo4 Ing4 Eif1 Cc2d1a Brme1 Slc38a10 Sec24c Etfrf1 Cdk19 Dnai7 Ube4a Prkar1b Mmgt1 Dnaaf5
Mcm2 Eif3h Dad1 Abhd4 Wipi1 Spty2d1 Prrc2a Tbc1d14 Syf2 Nup62 Nr1d2 Map4k1 Il4i1b Ift57 Eif3k Atf5 Asb1 Zgrf1 Pex16 Larp7 Brd10 Mrps9 Esd Ccdc9 Rab6a
Snapc1 Gpx4 Caprin2 Brpf1 Hinfp Styxl1 Stk32c Slc30a6 Mdh2 Lrrc27 Kifap3 Mims2 Dyrk1b Armc5 Zfp696 Zxdc Hexim2 Smdt1 Rer1 Morn1 Inpp5k Hsp90ab1 Ctnnbl1 Ccdc167 Thumpd3
Zhx1 Pld3 Dnajb9 Ap5z1 2310022A10Rik Wee1 Uqcrfs1 Shmt1 Phf23 Nfe2l2 Tmem250 Coa6 Btrc Arhgap12 Wbp2 Trmt1l Swt1 Rps16 Phb2 Myo9b Haus8 Emg1 Zfpm1 Zbtb7b Rab1a
6430548M08Rik Ccnt2 Xpr1 Npat Atm Tax1bp3 Snd1 Sh3gl1 Emc6 Dguok Cmtm6 Rtf2 Rpl9 Rnf5 Mrpl2 Lias Klc4 Eif5a Tmem127 Prkrip1 Ciao1 Cdkn3 Kifc1 Itprid2 Zfpl1
Tex14 Tarbp2 Rad51c Prdx3 Orai1 Map3k12 Mafk Cnnm2 Cdca5 Zbed4 Sphk2 Rpl18 Ep400 Cacybp Zfp346 Tbc1d15 Nadsyn1 Lrrfip1 Gale Dhcr7 Btbd2 Actl6a Psmc4 Prpsap2 Map3k14
Fam76a Tra2b Rab1b Ptpn4 Psmd8 Mtmr4 Atg14 Pole4 Utp23 Ubxn1 Ubr7 Tmem161b Rps23 Napa Gon7 Gm20604 Cdpf1 Nfx1 Tmc6 Rpl23 Poln Helb Haus3 Esyt2 Dbnl
Mvb12a Gpr155 Ppp4c Mknk1 Garnl3 Fbxo48 Cops8 Zfp512 Vcl Mphosph10 Mcee Hibadh Bnip3 Zfp7 Selenok Pdhx Cdk4 Apip Aasdh Uap1 Mfsd8 Lrwd1 Fbxo5 Alkbh4 Ireb2
Fbrsl1 Fbrs Xpnpep1 Trim21 Tpm3 Tomm6 Qdpr Nbeal2 Cdk11b Timm13 Ppp1r10 Mrps18b Ercc2 Ubxn6 Rngtt Rc3h1 Plk3 Hdgfl2 Cyb5r4 Usp22 Pias4 Nudt7 Nmt2 Hint3 Bsdc1
Serpini1 Pdcd10 Ell Xab2 Ppan Pet100 Pdp1 Naa25 Mtfr1l Mrpl10 Micu1 Lrrc46 Znhit1 Smg7 Rbx1 Plod3 Phf5a Maz Aco2 Ubr4 P4hb Ing3 Ccdc86 Anapc15 Srd5a1
Polr2d Nsun2 Ghitm Gfod2 Tfb2m Limk1 Itsn1 Cryzl1 Cnst Cep55 Timmdc1 Rps2 Rpl31 Inpp5a Ubtd1 Tasor2 Pla2g6 Mms19 Gatd1 Erlin2 Cltc Bet1 Adh5 Zfp28 Tomm40
Mea1 Klhdc3 Calu Zfp607b Tfip11 Suco Ss18l2 Pik3c3 Oasl1 Mettl8 Dyrk1a Dcaf17 Cox18 Wdr59 Sft2d1 Pknox1 Vps26a Tonsl Swi5 Serinc5 Golga2 Uqcrq Pcnx3 Ndufv1 Map3k11
Itgb1bp1 Cpsf3 Camsap1 Bcl7b Srfbp1 Smg1 Prkn Pdk1 Pacrg Dnajc4 Aph1c Snrpa Lmbr1l Bnip3l BC024978 Tspyl1 Thnsl1 Saraf Pou2f1 Kazald1 Golga7 Enkur Dop1b Nub1 Fbxo46
Smarca4 Sec16a Ppme1 Morc2a C2cd3 Thrap3 Tbl2 Taf1a Nadk Mrtfa Exosc5 Eif4e Bckdha Trappc2b Wdr37 Tmem167b Slc25a11 Sh3bp4 Sel1l Rnf167 Mphosph6 Hdac6 Zbtb43 Wrnip1 Vps29
Ulk1 Sgo1 Rsu1 Rad9b Ndufb4 LTO1 Homer3 Ercc6l Cactin Umad1 Tomm34 Tbc1d17 Rpa3 Rab8a Akt1s1 Naa35 Asap3 Tmem35b Tfg Coro1b Cenpf Wdr18 Nup54 Chid1 L3hypdh
Kifc5b Jkamp B3galnt2 Spop Mdc1 Ggps1 Arid4b Tnip2 Sec23ip Map2k1 Ift172 Trappc4 Tmem87b Spg11 Rps25 Ppp1r15b Nat10 Afg2a Nudt6 Tollip Tmem33 LOC114841036 Fkbp2 Prpf38a Orc1
Uqcr11 Toe1 Rfx3 Prc1 Por Ndufv3 Mutyh Ifnar1 Htt Focad Fbxo47 Dhodh Chmp2a Smim20 Prdm4 Slc35e1 Mterf1b Lrig2 Dcaf1 Anapc10 Abce1 Tmem209 Ssmem1 Rfesd Mlxip
Fyco1 Rae1 Abhd18 Slc8b1 Slc1a5 Gatb Eif2s2 Nek8 Ndc80 Mrps14 Crebl2 Arrdc1 Zfp143 Ywhab Qtrt2 Prkra Josd2 Ccdc191 Pak4 Trnt1 Trak2 Top1 Stk25 Nt5dc3 Atg4d
Aph1a Acadm Sppl2b Lsm7 Rpusd1 Fzd7 Fdxacb1 Copb2 Chtf18 Cfap68 Rsrc2 Raver1 Kntc1 Fbxo11 Mark2 Grpel1 Acy1 Rpl41 Pole3 Cirbp 4933430I17Rik Spata2l Lyst Lamtor3 Epg5
Elp5 Ctdnep1 Tagap1 Pold2 Pbx1 Gpank1 Csnk2b Zscan20 Rlim Pramel12 Med31 Kbtbd3 Cdv3 Aasdhppt 4930563E22Rik Sfi1 Etfdh 4930579G24Rik Wbp1l Saysd1 Exoc1 Rita1 Fdxr Ddx54 Ssu72
Rrm2b Relch Pign Marchf2 Edrf1 Cipc Oaz1 BC029722 Arrdc2 Tmem126b Mcrs1 Glce Dnajc14 Sertad3 Tubd1 Tbc1d10b Rps6kb1 Mylpf Rps6ka5 Nagk M6pr Csnk1g2 Pcx Otud5 Taf7
Pak1ip1 Myh9 Lnpep Ubap1 Insig2 1700030J22Rik Akirin2 Srebf2 Smc4 Lims1 Ift80 Creld1 Vps26c Ttc41 Hsp90b1 Tyk2 Rap2a Sf3a2 Plekhj1 Hspbp1 Smu1 Mypop Acaa1a Atp5mc1 Ap2a1
Leprot Zfp473 Vrk3
